# transcription by RNA polymerase III

Organism: Macaca mulatta
Source: Gene Ontology annotations
Aspect: biological process
Evidence codes: IBA biological aspect of ancestor; IEA electronic annotation

The synthesis of RNA from a DNA template by RNA polymerase III, originating at an RNAP III promoter.

Genes annotated directly (2):
- BRF1 (BRF1 RNA polymerase III transcription initiation factor subunit): involved in, IBA
- GTF3C6 (general transcription factor IIIC subunit 6): involved in, IBA; IEA

Genes annotated directly: involved in, IEA (15):
- GTF3C3 (general transcription factor IIIC subunit 3)
- POLR3D (RNA polymerase III subunit D)
- POLR3A (RNA polymerase III subunit A)
- POLR3F (RNA polymerase III subunit F)
- POLR1C (RNA polymerase I and III subunit C)
- POLR3E (RNA polymerase III subunit E)
- POLR2E (RNA polymerase II, I and III subunit E)
- POLR3C (RNA polymerase III subunit C)
- POLR3G (RNA polymerase III subunit G)
- POLR3GL (RNA polymerase III subunit GL)
- GTF3C2 (general transcription factor IIIC subunit 2)
- POLR2H (RNA polymerase II, I and III subunit H)
- POLR3B (RNA polymerase III subunit B)
- POLR3H (RNA polymerase III subunit H)
- POLR2F (RNA polymerase II, I and III subunit F)

Further genes annotated to more specific terms (14):
- BDP1 (B double prime 1, subunit of RNA polymerase III transcription initiation factor IIIB)
- CRCP (CGRP receptor component)
- ELL (elongation factor for RNA polymerase II)
- GTF3C1 (general transcription factor IIIC subunit 1)
- GTF3C4 (general transcription factor IIIC subunit 4)
- GTF3C5 (general transcription factor IIIC subunit 5)
- ICE1 (interactor of little elongation complex ELL subunit 1)
- ICE2 (interactor of little elongation complex ELL subunit 2)
- POLR3K (RNA polymerase III subunit K)
- SNAPC1 (small nuclear RNA activating complex polypeptide 1)
- SNAPC3 (small nuclear RNA activating complex polypeptide 3)
- SNAPC4 (small nuclear RNA activating complex polypeptide 4)
- SNAPC5 (small nuclear RNA activating complex polypeptide 5)
- ZC3H8 (zinc finger CCCH-type containing 8)

Identifier: GO:0006383
Synonyms: transcription from Pol III promoter; transcription from RNA polymerase III promoter
Parent terms: is a DNA-templated transcription
Child terms with annotated genes: transcription initiation at RNA polymerase III promoter (21); termination of RNA polymerase III transcription (13); 5S class rRNA transcription by RNA polymerase III (3); snRNA transcription by RNA polymerase III (9); tRNA transcription by RNA polymerase III (4)
